import into cell
Mus musculus, Gene Ontology annotations

The directed movement of some substance from outside of a cell into a cell. This may occur via transport across the plasma membrane or via endocytosis.

Identifier: GO:0098657
Parent terms: is a transport
Child terms with annotated genes: neurotransmitter uptake (27); endocytosis (464); long-chain fatty acid import into cell (13); vitamin A import into cell (2); import across plasma membrane (193)
Aspect: biological process
Further genes annotated only to more specific terms: 676
Evidence codes: IGI genetic interaction; IMP mutant phenotype; ISO sequence orthology

Genes annotated directly (3):
- Itga4 (integrin alpha 4): involved in, ISO
- Slco1b2 (solute carrier organic anion transporter family, member 1b2): acts upstream of or within, IMP (occurs in hepatocyte) PMID:18296417; IMP (occurs in liver; has input paclitaxel) PMID:24755470
- Trem2 (triggering receptor expressed on myeloid cells 2): involved in, IGI with UniProtKB:P10636 (has input Apoe; occurs in microglial cell) PMID:29073081
